# lipoprotein lipid oxidation

Organism: Mus musculus
Source: Gene Ontology annotations
Aspect: biological process
Evidence codes: IDA direct assay

The modification of a lipoprotein by oxidation of the lipid group.

Genes annotated directly (1):
- Samd1 (sterile alpha motif domain containing 1): involved in, IDA (positively regulates foam cell differentiation) PMID:34006929

Identifier: GO:0034439
Parent terms: is a lipid oxidation; is a lipoprotein oxidation
